Pathway: Ramipril Action Pathway
Species: Homo sapiens
Database: SMPDB, Enrichment Map gene sets
Identifier: SMP0000154

Genes (3):
ACE, AGT, REN
